Organism: Homo sapiens
Source: Enrichr library Descartes Cell Types and Tissue 2021
Set type: marker genes of a cell type
Resource: https://descartes.brotmanbaty.org/bbi/human-gene-expression-during-development/

Genes (23):
- LACTBL1 (lactamase beta like 1)
- CA10 (carbonic anhydrase 10 (inactive))
- HHIP (hedgehog interacting protein)
- ZNF804B (zinc finger protein 804B)
- RGPD4 (RANBP2 like and GRIP domain containing 4)
- CCDC78 (coiled-coil domain containing 78)
- TMEM215 (transmembrane protein 215)
- C15orf32 (chromosome 15 putative open reading frame 32)
- GABRR3 (gamma-aminobutyric acid type A receptor subunit rho3)
- IGSF21 (immunoglobin superfamily member 21)
- VSX1 (visual system homeobox 1)
- GLRA1 (glycine receptor alpha 1)
- ZPBP (zona pellucida binding protein)
- NETO1 (neuropilin and tolloid like 1)
- SERTM1 (serine rich and transmembrane domain containing 1)
- KIRREL2 (kirre like nephrin family adhesion molecule 2)
- GABRA5 (gamma-aminobutyric acid type A receptor subunit alpha5)
- GRIK1 (glutamate ionotropic receptor kainate type subunit 1)
- GSG1 (germ cell associated 1)
- TACR3 (tachykinin receptor 3)
- GABRR1 (gamma-aminobutyric acid type A receptor subunit rho1)
- SSTR2 (somatostatin receptor 2)
- TAFA4 (TAFA chemokine like family member 4)

Gene list: Bipolar cells in Eye
